Compound: PD230274
Species: Homo sapiens
Database: Probes & Drugs

Targets (6):
- FFP: biochemical pActivity 4.5
- AMPC: biochemical pActivity 4.25
- HPGD (15-hydroxyprostaglandin dehydrogenase): biochemical pActivity 4.75
- SMN1 (survival of motor neuron 1, telomeric): biochemical pActivity 4.7
- TP53 (tumor protein p53): biochemical pActivity 4.45
- LMNA (lamin A/C): biochemical pActivity 7.9
